Organism: Homo sapiens
Source: Harmonizome dataset Pathway Commons Protein-Protein Interactions
Set type: interacting protein
Association: protein-protein associations from low-throughput or high-throughput protein-protein interaction data
Measurement: association by data aggregation

Genes (8):
GABRA4, GABRA3, GABRA1, GABRA2, GABRA6, GABARAP, GABRB2, GABRB3

Gene list: GABRG3
gamma-aminobutyric acid (GABA) A receptor, gamma 3. This gene encodes a gamma-aminobutyric acid (GABA) receptor. GABA is the major inhibitory neurotransmitter in the mammalian brain where it acts at GABA-A receptors, which are ligand-gated chloride channels. Chloride conductance of these channels can be modulated by agents such as benzodiazepines that bind to the GABA-A receptor. GABA-A receptors are pentameric, consisting of proteins from several subunit classes: alpha, beta, gamma, delta and rho. The protein encoded by this gene is a gamma subunit, which contains the benzodiazepine binding site. Two transcript variants encoding distinct isoforms have been found for this gene. [provided by RefSeq, Aug 2012] (NCBI Entrez Gene Database, 2567)
Link: http://www.ncbi.nlm.nih.gov/gene/2567
